Organism: Homo sapiens
Source: Gene Ontology annotations
Aspect: biological process
Evidence codes: IEA electronic annotation; IEP expression pattern; ISS sequence or structural similarity

Genes annotated directly (4):
- BBS2 (Bardet-Biedl syndrome 2): involved in, ISS
- BBS4 (Bardet-Biedl syndrome 4): involved in, ISS
- CNTNAP2 (contactin associated protein 2): involved in, IEP PMID:18179893
- MKKS (MKKS centrosomal shuttling protein): involved in, ISS

Genes annotated directly: involved in, IEA (4):
- OGDH (oxoglutarate dehydrogenase)
- LRRK2 (leucine rich repeat kinase 2)
- FOXP1 (forkhead box P1)
- DRD2 (dopamine receptor D2)

Further genes annotated to more specific terms (4):
- FOXP2 (forkhead box P2)
- INHBA (inhibin subunit beta A)
- SHANK3 (SH3 and multiple ankyrin repeat domains 3)
- ZSWIM6 (zinc finger SWIM-type containing 6)

GO term: striatum development
The progression of the striatum over time from its initial formation until its mature state. The striatum is a region of the forebrain consisting of the caudate nucleus, putamen and fundus striati.
Identifier: GO:0021756
Synonyms: neostriatum development; striate nucleus development
Parent terms: is a animal gross anatomical part developmental process; part of subpallium development
Child terms with annotated genes: caudate nucleus development (1); putamen development (1); striatal medium spiny neuron differentiation (3)
